Organism: Homo sapiens
Source: Harmonizome dataset NURSA Protein Complexes
Set type: protein complex
Association: protein-protein complex associations by identification of protein in complex recovered using IP-MS
Measurement: protein complex by immuno-precipitation followed by mass spectrometry

Genes (77):
- HRNR (hornerin)
- TUBB4B (tubulin beta 4B class IVb)
- DSP (desmoplakin)
- PUF60 (poly(U) binding splicing factor 60)
- CHCHD3 (coiled-coil-helix-coiled-coil-helix domain containing 3)
- MAD2L1 (mitotic arrest deficient 2 like 1)
- PRUNE2 (prune homolog 2 with BCH domain)
- HSPA8 (heat shock protein family A (Hsp70) member 8)
- ANXA2 (annexin A2)
- GAPDH (glyceraldehyde-3-phosphate dehydrogenase)
- DDX5 (DEAD-box helicase 5)
- HSPA1A (heat shock protein family A (Hsp70) member 1A)
- HNRNPM (heterogeneous nuclear ribonucleoprotein M)
- UBQLN1 (ubiquilin 1)
- FHIP1B (FHF complex subunit HOOK interacting protein 1B)
- GRK3 (G protein-coupled receptor kinase 3)
- ERBB4 (erb-b2 receptor tyrosine kinase 4)
- JUP (junction plakoglobin)
- HSPA5 (heat shock protein family A (Hsp70) member 5)
- TUBB (tubulin beta class I)
- PRDX1 (peroxiredoxin 1)
- MYL6 (myosin light chain 6)
- LYZ (lysozyme)
- TPR (translocated promoter region, nuclear basket protein)
- FLNA (filamin A)
- MATR3 (matrin 3)
- HNRNPK (heterogeneous nuclear ribonucleoprotein K)
- EIF4A1 (eukaryotic translation initiation factor 4A1)
- MROH8 (maestro heat like repeat family member 8)
- HSPB1 (heat shock protein family B (small) member 1)
- TOP2A (DNA topoisomerase II alpha)
- ADAM10 (ADAM metallopeptidase domain 10)
- MTMR4 (myotubularin related protein 4)
- DSG1 (desmoglein 1)
- KIF2A (kinesin family member 2A)
- PEAK1 (pseudopodium enriched atypical kinase 1)
- CAT (catalase)
- RFC5 (replication factor C subunit 5)
- DDB1 (damage specific DNA binding protein 1)
- MAD1L1 (mitotic arrest deficient 1 like 1)
- CLUL1 (clusterin like 1)
- CDH23 (cadherin related 23)
- RAVER1 (ribonucleoprotein, PTB binding 1)
- AIFM1 (apoptosis inducing factor mitochondria associated 1)
- TRIP13 (thyroid hormone receptor interactor 13)
- MED24 (mediator complex subunit 24)
- ACTG1 (actin gamma 1)
- CKAP5 (cytoskeleton associated protein 5)
- RFC3 (replication factor C subunit 3)
- NUMA1 (nuclear mitotic apparatus protein 1)
- PCBP2 (poly(rC) binding protein 2)
- NPM1 (nucleophosmin 1)
- DCD (dermcidin)
- H2AZ2 (H2A.Z variant histone 2)
- REX1BD (required for excision 1-B domain containing)
- GTF2I (general transcription factor IIi)
- NDRG1 (N-myc downstream regulated 1)
- UBC (ubiquitin C)
- VIM (vimentin)
- B3GLCT (beta 3-glucosyltransferase)
- NUCLEOLIN (nucleolin multifunctional protein)
- CD101 (CD101 molecule)
- RBBP4 (RB binding protein 4, chromatin remodeling factor)
- RUVBL1 (RuvB like AAA ATPase 1)
- TRA2A (transformer 2 alpha homolog)
- COPZ1 (coat protein complex I subunit zeta 1)
- PARP1 (poly(ADP-ribose) polymerase 1)
- FLG2 (filaggrin 2)
- METTL3 (methyltransferase 3, N6-adenosine-methyltransferase complex catalytic subunit)
- MYH9 (myosin heavy chain 9)
- LMNA (lamin A/C)
- ARHGAP29 (Rho GTPase activating protein 29)
- EEF1A1 (eukaryotic translation elongation factor 1 alpha 1)
- KCNK5 (potassium two pore domain channel subfamily K member 5)
- TUBA1C (tubulin alpha 1c)
- RPLP2 (ribosomal protein lateral stalk subunit P2)
- DDX39A (DExD-box helicase 39A)

Set: EPI-1931-1 (PLCG2)
